Organism: Mus musculus
Source: Gene Ontology annotations
Aspect: biological process
Further genes annotated only to more specific terms: 617
Evidence codes: IDA direct assay; IEA electronic annotation; IEP expression pattern; ISO sequence orthology; ISS sequence or structural similarity

Genes annotated directly (6):
- Bad (BCL2-associated agonist of cell death): involved in, IEP PMID:18223655
- Elk1 (ETS transcription factor ELK1): involved in, ISO; IEA
- Mup1 (major urinary protein 1): involved in, IDA PMID:19258313
- Plcg2 (phospholipase C, gamma 2): involved in, IEA; ISO
- Syk (spleen tyrosine kinase): involved in, IEA; ISO
- Trem2 (triggering receptor expressed on myeloid cells 2): involved in, IEA; ISO

Genes annotated directly: involved in, ISS (5):
Mup4, Mup2, Mup5, Mup3, Mup11

Genes annotated directly: involved in, IEA (65):
- Or51ai2 (olfactory receptor family 51 subfamily AI member 2)
- Or51a24 (olfactory receptor family 51 subfamily A member 24)
- Or51q1 (olfactory receptor family 51 subfamily Q member 1)
- Or51f1 (olfactory receptor family 51 subfamily F member 1)
- Or51q1c (olfactory receptor family 51 subfamily Q member 1C)
- Or51f1e (olfactory receptor family 51 subfamily F member 1E)
- Or51ac3 (olfactory receptor family 51 subfamily AC member 3)
- Or51a25 (olfactory receptor family 51 subfamily A member 25)
- Or51ab3 (olfactory receptor family 51 subfamily AB member 3)
- Esr2 (estrogen receptor 2 (beta))
- Or51b4 (olfactory receptor family 51 subfamily B member 4)
- Or51a10 (olfactory receptor family 51 subfamily A member 10)
- Or51t4 (olfactory receptor family 51 subfamily T member 4)
- Or51h1 (olfactory receptor family 51 subfamily H member 1)
- Or51a43 (olfactory receptor family 51 subfamily A member 43)
- Or56a5 (olfactory receptor family 56 subfamily A member 5)
- Or51f23 (olfactory receptor family 51 subfamily F member 23)
- Or51l14 (olfactory receptor family 51 subfamily L member 14)
- Or56a41 (olfactory receptor family 56 subfamily A member 41, pseudogene 1)
- Or51d1 (olfactory receptor family 51 subfamily D member 1)
- Or51aa5 (olfactory receptor family 51 subfamily AA member 5)
- Or51ag1 (olfactory receptor family 51 subfamily AG member 1)
- Or51h5 (olfactory receptor family 51 subfamily H member 5)
- Or51v8 (olfactory receptor family 51 subfamily V member 8)
- Or51a8 (olfactory receptor family 51 subfamily A member 8)
- Or51a5 (olfactory receptor family 51 subfamily A member 5)
- Or56a4 (olfactory receptor family 56 subfamily A member 4)
- Or51b6 (olfactory receptor family 51 subfamily B member 6)
- Or51s1 (olfactory receptor family 51 subfamily S member 1)
- Or51g1 (olfactory receptor family 51 subfamily G member 1)
- Or51f5 (olfactory receptor family 51 subfamily F member 5)
- Or51a7 (olfactory receptor family 51 subfamily A member 7)
- Or51g2 (olfactory receptor family 51 subfamily G member 2)
- Or51f23b (olfactory receptor family 51 subfamily F member 23B)
- Or51f2 (olfactory receptor family 51 subfamily F member 2)
- Or51a39 (olfactory receptor family 51 subfamily A member 39)
- Or51i2 (olfactory receptor family 51 subfamily I member 2)
- Or51aa2 (olfactory receptor family 51 subfamily AA member 2)
- Or51a6 (olfactory receptor family 51 subfamily A member 6)
- Or56b1b (olfactory receptor family 56 subfamily B member 1B)
- Or56b34 (olfactory receptor family 56 subfamily B member 34)
- Or51v14 (olfactory receptor family 51 subfamily V member 14)
- Tnfrsf1a (tumor necrosis factor receptor superfamily, member 1a)
- Or51b17 (olfactory receptor family 51 subfamily B member 17)
- Or51m1 (olfactory receptor family 51 subfamily M member 1)
- Or51ah3 (olfactory receptor family 51 subfamily AH member 3)
- Or56b1 (olfactory receptor family 56 subfamily B member 1)
- Or51k2 (olfactory receptor family 51 subfamily K member 2)
- Dnm1l (dynamin 1-like)
- Or56a3b (olfactory receptor family 56 subfamily A member 3B)
- Or51f1d (olfactory receptor family 51 subfamily F member 1D)
- Or51i1 (olfactory receptor family 51 subfamily I member 1D)
- Or51k1 (olfactory receptor family 51 subfamily K member 1)
- Or51r1 (olfactory receptor family 51 subfamily R member 1)
- Or51p1 (olfactory receptor family 51 subfamily P member 1)
- Esr1 (estrogen receptor 1 (alpha))
- Or51l4 (olfactory receptor family 51 subfamily L member 4)
- Or56b2 (olfactory receptor family 56 subfamily B member 2)
- Or51e1 (olfactory receptor family 51 subfamily E member 1)
- Alox12 (arachidonate 12-lipoxygenase)
- Or51b6b (olfactory receptor family 51 subfamily B member 6B)
- Or51e2 (olfactory receptor family 51 subfamily E member 2)
- Or51af1 (olfactory receptor family 51 subfamily AF member 1)
- Or56a3 (olfactory receptor family 56 subfamily A member 3)
- Or56b35 (olfactory receptor family 56 subfamily B member 35)

GO term: cellular response to lipid
Any process that results in a change in state or activity of a cell (in terms of movement, secretion, enzyme production, gene expression, etc.) as a result of a lipid stimulus.
Identifier: GO:0071396
Parent terms: is a response to lipid; is a cellular response to chemical stimulus
Child terms with annotated genes: cellular response to sterol (22); cellular response to lipopolysaccharide (284); cellular response to retinoic acid (62); cellular response to vitamin D (16); cellular response to prostaglandin stimulus (22); cellular response to steroid hormone stimulus (151); cellular response to estradiol stimulus (35); cellular response to testosterone stimulus (8); cellular response to fatty acid (41); cellular response to triglyceride (2); cellular response to lipid hydroperoxide (1); cellular response to bile acid (5); cellular response to dehydroepiandrosterone (1); cellular response to 2-O-acetyl-1-O-hexadecyl-sn-glycero-3-phosphocholine (1); cellular response to forskolin (29); cellular response to 1-oleoyl-sn-glycerol 3-phosphate (1); cellular response to phorbol 13-acetate 12-myristate (14); cellular response to diterpene (1); cellular response to triterpenoid (1)
